Gene list: Anal cancer
Species: Homo sapiens
Database: Enrichr library Rare Diseases GeneRIF ARCHS4 Predictions
Set type: genes associated with a disease
Resource: https://www.ncbi.nlm.nih.gov/gene/about-generif

Genes (200):
ARHGEF11, LAMP1, SLC39A7, RAB5C, PLCB3, PALM2AKAP2, CARM1, NFKB2, TMBIM1, CMTR1, BAG6, PDIA4, RAD23B, ETF1, ABCD1, ACIN1, LASP1, APLP2, CLPTM1, FURIN, PVR, B4GALT5, ATP13A3, ZC3H12A, SENP3,
TMEM63B, TFE3, NCOR2, LRRC59, MAT1A, PTBP1, P4HB, ERF, NAGLU, SQSTM1, SCAF1, SHC1, SURF4, BCL3, SLC12A4, ECE1, ALDH4A1, EIF4G1, MGAT4B, UBE2Z, CANT1, HNRNPUL1, SLC38A10, NDST1, ZDHHC5,
ATRN, TLN1, SNX9, LRP5, SDC4, EIF3B, APH1A, CDC42BPB, NIBAN2, CAPNS1, ANO6, RAB35, OSBP, ACTN4, CAPN2, SDF4, MAFG, ERGIC1, IER3, SUPT6H, KHNYN, SNX33, BLTP2, SEPTIN9, NOP9,
GPR107, TM9SF3, NACC1, CERS2, CHPF2, SEC61A1, PHRF1, CTNNA1, POR, TPD52L2, PKM, ANKRD52, MYO1E, TM9SF4, PLXNB2, GAK, KHSRP, VAV2, CLUH, TJP2, H6PD, PIEZO1, FLII, LMNB2, SEC16A,
LAMC1, ABCC1, MAPKAPK2, MYO9B, CENPB, C8A, OGFR, DLST, MMP14, CHMP4B, SLC39A14, FOSL2, NECTIN2, INF2, TMEM127, LMNA, HDGF, IGF2R, COL18A1, IL13RA1, GNB2, UPF1, AP3D1, MYH9, HDLBP,
SBNO2, YKT6, GRINA, SPHK1, SPSB1, GCN1, SMG5, ADAM15, CRTAP, FAM120A, TRIM25, CTNND1, ITGB1, TRIP10, AKT1S1, INTS1, WDR1, TRIP12, SHB, TNIP1, PRKCSH, STEAP3, SLC4A2, NUCB1, FLNA,
MYOF, TAOK2, ANAPC2, PXDC1, GANAB, U2AF2, TPM4, EHD4, PICALM, ADIPOR2, CALR, ACTN1, PTPN1, STRN4, AKT1, PXN, CNOT12, SRC, MOGS, TMEM214, CFB, CYFIP1, TICAM1, ISY1-RAB43, PFKFB3,
MLEC, TBC1D2B, KDM5C, MGAT1, SZRD1, KIAA2013, VCP, TRAF7, MYO1C, PACSIN2, RPN1, GRN, EPHX1, ITGB5, NOMO1, DNM2, IRAK1, LRP10, GAA, PI4K2B, INPPL1, RRBP1, NFE2L1, GATAD2A, ABL1
